Organism: Xenopus tropicalis
Source: Gene Ontology annotations
Aspect: cellular component
Evidence codes: IBA biological aspect of ancestor; IEA electronic annotation

Genes annotated directly: part of, IEA; IBA (5):
elp1, elp2, elp4, elp5, elp6

GO term: elongator holoenzyme complex
A heterohexameric protein complex composed two discrete heterotrimeric subcomplexes that is involved in modification of wobble nucleosides in tRNA.
Identifier: GO:0033588
Parent terms: is a intracellular protein-containing complex; is a catalytic complex
